Transcription factor: ZNF226 (zinc finger protein 226)
Species: Homo sapiens
Database: ChEA3 tissue library, liver
Content: genes co-expressed with the factor in samples of this tissue

Co-expressed genes (300):
ZNF846, PSMD6, HIKESHI, FSAF1, ZNF234, KBTBD3, TRAPPC2B, ZNF225, EXOSC8, SEC22A, NIF3L1, PIGF, DYRK4, TPRKB, ZNF227, ZNF223, ZNF461, CETN3, TSLIG1, DYNC2LI1, ZNF419, DAD1, ISCA2, RPL36AL, UBA3,
RP11-572P18.1, TAMM41, C12orf43, IFT25, ZCCHC10, UQCR10, ZNF221, SS18L2, MTF2, RBM34, SNRNP27, SDF2, COMMD10, SAAL1, HDAC8, RBIS, MRPL39, ZNF565, TBC1D7, CRYZL1, ING2, LSM5, ZNF555, DUSP11, RTCA,
COX7A2, ATG10, ZNF224, MTIF3, MRPL47, STX8, DNAJC24, SPAG16, C17orf75, UFSP2, C1orf50, ING4, SF3B6, LAMTOR3, NDUFB3, RNF7, NDUFC1, SPAG7, ZNF45, POP5, ZNF69, ZNF626, NOP10, COA1, TRMT61B,
SFT2D1, ZNF2, FAM204A, VRK2, EAPP, ZNF567, STAG3L4, TRAPPC2L, MED31, HMGN3, CHCHD7, ZNF396, ZNF253, ZNF540, LAMTOR5, TMEM242, ZNHIT3, COMMD2, BLOC1S2, HEMK2, MYNN, ALKBH3, WDR83OS, IMMP1L, BOLA3,
HSBP1, LIPT2, DGKB, ANKRD49, COMMD8, ZNG1B, SELENOT, MRPS10, ZNF230, SIRAL1, NDUFS4, SELENOK, COPS4, ZNF426, NAE1, KGD4, JKAMP, AK6, STYXL1, PTS, PRPF39, CHMP5, PPP2R3C, INIP, WASHC3,
TMEM219, THYN1, PLGRKT, PACRGL, ANKRA2, MORN2, TMEM59, VBP1, TM2D1, DYNLT1, CFAP36, SCFD1, ZNF585A, ALG11, SKP1, GTF3C6, COMMD6, CASP6, ACTR10, ZNF430, C14orf119, NDUFB6, SMIM20, CCDC82, MISO1,
TMEM35B, ZNF235, ATG12, CHURC1, ZFP30, PSMB1, NHEJ1, RP11-500M8.7, ELP4, TMEM126A, LSM3, TMEM218, MRPL33, HAUS3, COA5, COMMD1, RP11-49K24.6, MRPS18C, THOC7, PIGH, DCP1B, MRPL21, PRELID2, ZBED11, RPA3,
MRPL22, SAP18, ANKMY2, ATP6V1D, STARD3NL, KRT10, ATP6V1G1, NTPCR, ZNF85, THUMPD2, PDE6D, MRPL13, CCDC167, MPHOSPH6, NDUFA12, RP11-47I22.4, ZNF667, PSME1, SWSAP1, TRNAU1AP, GABARAPL2, NME6, MAD2L1BP, POLR2G, METTL5,
OSTC, POMP, PSMA3, TCEAL8, ARLN, ZNF283, CUTC, DPY30, CSTPP1, ZNF568, COX19, ANAPC13, DNAJC15, DRAM2, FKBP3, CTD-2021K4.1, MICOS10, GEMIN7, HDDC2, VTA1, ITGAE, WBP4, RP11-144C15.2, ZNF101, MRPS14,
PET100, EIF4E, RNF214, AIMP1, ZNF250, TBP, ZNG1A, C5orf63, ZSCAN26, TIMM21, ATP5PO, LRRIQ3, C9orf85, LRR1, RSPRY1, ZNF829, TMEM234, IFI27L1, PMS1, SMIM7, NDUFB1, SUPT20H, ADCY2, CEP44, TSGA10,
RP11-345J4.5, BCAS2, FAM32A, ACTR6, SDHAF4, RCHY1, ZNF439, EMC4, EIF1B, RPAIN, WDR25, PSMD9, FAM229B, BCCIP, DEMA1, TRAPPC4, COMMD3, NEDD8, ZNF200, TVP23B, C1D, PEX2, DMAC1, ZNF606, ZFP2,
SCOC, EEF1AKMT1, TEFM, ZNF669, ALG5, VAMP8, ZSCAN16, DPCD, SEC61G, CNEP1R1, VMA22, KRT10-AS1, CIDECP1, RFT1, C1GALT1, RIOK2, MOB4, MTX2, FIP1L1, HINFP, FAM162A, HAUS1, CAMLG, TMEM126B, PHAX
